15759031-Figure7
Homo sapiens, Harmonizome dataset GeneSigDB Published Gene Signatures

Study: PMID:15759031
Link: http://genesigdb.org/genesigdb/signaturedetail.jsp?signatureId=15759031-Figure7
Set type: PubMedID
Association: gene-PubMedID associations by PubMedID of publication reporting gene signature
Measurement: association by data aggregation

Genes (31):
- KDELR2 (KDEL endoplasmic reticulum protein retention receptor 2)
- CXCR4 (C-X-C motif chemokine receptor 4)
- SOD1 (superoxide dismutase 1)
- MX1 (MX dynamin like GTPase 1)
- ALOX5 (arachidonate 5-lipoxygenase)
- ERH (ERH mRNA splicing and mitosis factor)
- PITPNA (phosphatidylinositol transfer protein alpha)
- AEBP1 (AE binding protein 1)
- PSMB4 (proteasome 20S subunit beta 4)
- CCT8 (chaperonin containing TCP1 subunit 8)
- CUL7 (cullin 7)
- PSMD9 (proteasome 26S subunit, non-ATPase 9)
- MXI1 (MAX interactor 1, dimerization protein)
- STAT1 (signal transducer and activator of transcription 1)
- RPL21 (ribosomal protein L21)
- SERPINF1 (serpin family F member 1)
- TAF12 (TATA-box binding protein associated factor 12)
- COX5A (cytochrome c oxidase subunit 5A)
- GRN (granulin precursor)
- EIF5A (eukaryotic translation initiation factor 5A)
- PSMB2 (proteasome 20S subunit beta 2)
- POLR2J (RNA polymerase II subunit J)
- LSS (lanosterol synthase)
- LTB (lymphotoxin beta)
- TALDO1 (transaldolase 1)
- NRIP1 (nuclear receptor interacting protein 1)
- BST2 (bone marrow stromal cell antigen 2)
- CD38 (CD38 molecule)
- CD5 (CD5 molecule)
- PSMB9 (proteasome 20S subunit beta 9)
- TAP1 (transporter 1, ATP binding cassette subfamily B member)
